# Gram-Positive Bacterial Infections

Organism: Mus musculus
Source: Rat Genome Database disease ontology annotations
Evidence codes: IDA direct assay; IMP mutant phenotype; ISO sequence orthology

Infections caused by bacteria that retain the crystal violet stain (positive) when treated by the gram-staining method.

Genes annotated directly (3):
- Rnase2a (ribonuclease, RNase A family, 2A (liver, eosinophil-derived neurotoxin)): ISO from CTD PMID:21696142
- Icos (inducible T cell co-stimulator): IDA PMID:12421962
- Tlr2 (toll-like receptor 2): IMP PMID:18354210

Further genes annotated to more specific terms (257):
Irgm1, Lacc1, Chit1, Rela, Batf3, Ccl1, Sp110, Cyp2c38, Ccl4, Inhba, Adipoq, Nfkbia, Mmp2, Akt1, Antxr2, Col1a1, Lcn2, Havcr2, Cd209a, Cyld, Tap1, Camp, Ptgdr2, Fcna, Marco,
Bax, Il6ra, Tlr4, Nod2, Asap1, Ccl22, H2-Eb1, Cxcl5, Cxcl11, Cxcl15, Stat2, Acta2, Adam17, Tirap, Pik3cg, H2-Q1, Batf2, Il33, Ncr1, Csf3, Cxcl10, Il17f, Il2, Crhr1, Mbl2,
Flg, Hp, Mmp8, Tbx21, Lrrk2, Il6, Cxcl1, Ace, Isg15, Ccdc88b, Alox5, Btnl2, Hc, Ccr5, Hmox1, Slc11a1, Sftpd, Tlr8, Il1rl1, Mt2, Ager, Il10, Ptpn11, F2, Irak4,
Jun, Tap2, Gc, Srebf2, Rab32, Ada, Gapdh, Il1rn, Tlr6, Cish, Sftpb, Cftr, Ripk2, Gzma, Mir146, Tlr9, Zeb2, Pten, Ccl19, Prkn, Tlr1, Mmp9, Spp1, Cebpb, Rorc,
Cyp2b10, Mx1, Ifnar1, Kit, Igf1, Il22, Cyp27b1, Icam1, Lgals3, Ido1, Irak1, Nos2, Slc6a14, Dusp14, Gsn, H2-Ab1, Il12rb1, Zeb1, Comt, Nrg1, Mir30a, Col3a1, Ifngr2, Gstm1, Defb4,
Coro1a, Rora, Trf, Sftpa1, Chi3l1, Lef1, Serpinf1, Tnfrsf8, Btk, Gstt1, Il4, Ptpn22, C3, Lepr, Il12b, Aoc3, Atf3, Il1b, Cd163, H2-M2, Cybb, Twist1, Ddit3, Itih4, C1rb,
Cfh, Tnfrsf1b, Trem1, Cxcl9, Ccdc122, Crhr2, H2-Aa, Mmp7, Irak3, Il4ra, Il27ra, Nfe2l2, Ccl5, Socs1, Nat2, Mt1, Fcgr1, Il17a, Lgals9, Tnc, Masp2, Mapk1, Aqp4, Lta, Has1,
Il15, Cbs, Il23r, Serping1, Sting1, Tnfsf15, Egfr, Klrk1, Abcb1a, Cd8a, Gbe1, Atm, Sppl2a, Cd86, Il15ra, Sele, Cfb, Pik3cd, Mrc1, Il27, Rnasel, Sirt1, Pdcd1lg2, Cd36, Crp,
Elane, Il1r1, Ccr2, Defb3, Xrn1, a, Parl, Cd209b, Mir21a, Tnfsf8, Cd40lg, Cyp2b9, Cysltr2, Il17d, Il18, Ereg, Lamp1, Otulin, Ggt1, Mir155, Ifngr1, Fn1, Mmp3, Snai1, Itgb2,
Cxcl2, Gpa33, Vdr, Cd274, Cd1d1, Il1a, Cd14, Ripk3, Foxp3, Il13, Ikbkg, Cd209d, Aicda, Ccl2, Lep, Irf1, Tnf, Mif, Kir3dl1, Ntrk2, Il22b, Cysltr1, Il23a, Ifng, Plaur,
Ltf, Ciita, Vcam1, Mapk3, Stat1, Pdcd1, Gbp5

Identifier: DOID:9002823
Synonyms: Gram-Positive Bacterial Infection
Parent terms: is a bacterial infectious disease
Child terms with annotated genes: listeriosis (18); Actinomycetales Infections (181); Bacillaceae Infections (8); Clostridium Infections (5); Streptococcal Infections (96); Staphylococcal Infections (34)
